# B cell receptor complex

Organism: Bos taurus
Source: Gene Ontology annotations
Aspect: cellular component
Evidence codes: IBA biological aspect of ancestor; IEA electronic annotation; ISS sequence or structural similarity

An immunoglobulin complex that is present in the plasma membrane of B cells and that in its canonical form is composed of two identical immunoglobulin heavy chains and two identical immunoglobulin light chains and a signaling subunit, a heterodimer of the Ig-alpha and Ig-beta proteins.

Genes annotated directly (5):
- E1BIH3: part of, IBA; IEA
- SYK (spleen associated tyrosine kinase): part of, IEA
- CD79B (CD79b molecule): part of, IEA
- TMIGD2 (transmembrane and immunoglobulin domain containing 2): part of, IBA
- CD79A (CD79a molecule): part of, ISS; IBA; IEA

Identifier: GO:0019815
Synonyms: B lymphocyte receptor complex; B-cell receptor complex; B-lymphocyte receptor complex; BCR complex; immunoglobulin complex, membrane bound
Parent terms: is a immunoglobulin complex; is a plasma membrane signaling receptor complex
Child terms with annotated genes: IgM B cell receptor complex (1)
